InterPro Predicted Protein Domain Annotations
Organism: Homo sapiens
Source: Harmonizome
Protein domains predicted for gene products based on sequence similarity to known domain signatures

## Domain of unknown function DUF4201
Genes: CFAP263, CFAP184

## Methionyl/Leucyl tRNA synthetase
Genes: LARS1, MARS1, MARS2

## Histone deacetylase, glutamine rich N-terminal domain
Genes: HDAC4, HDAC5, HDAC9

## NudC domain-containing protein 3
Genes: NUDCD3

## Vacuolar fusion protein MON1
Genes: MON1A, MON1B

## Uncharacterised protein family UPF0640
Genes: UQCC5

## Glycoside hydrolase family 31
Genes: GAA, GANAB, GANC, MYORG, MGAM, SI

## Eukaryotic-type methylenetetrahydrofolate reductase
Genes: MTHFR

## Exportin-1/Importin-beta-like
Genes: IPO13, TNPO3, XPO1, XPO5, XPO6, XPOT

## BMP-2-inducible protein kinase
Genes: BMP2K

## Ribosomal protein L30e
Genes: RPL30

## PEA3-type ETS-domain transcription factor, N-terminal
Genes: ETV1, ETV4, ETV5

## Bladder cancer-related BC10-like
Genes: BLCAP

## Zinc finger protein PLAG1
Genes: PLAG1

## Coiled-coil transcriptional coactivator-like
Genes: CALCOCO1, CALCOCO2, TAX1BP1

## Mitogen-activated protein kinase kinase kinase 12
Genes: MAP3K12

## Neuropilin-1, C-terminal
Genes: NRP1, NRP2

## Troponin T, fast skeletal muscle
Genes: TNNT3

## Secreted Ly-6/uPAR-related protein 1
Genes: SLURP1

## Spermatogenesis-associated serine-rich protein 1
Genes: SPATS1

## Serine incorporator 1
Genes: SERINC1

## NADPH oxidase subunit p47Phox, C-terminal
Genes: NCF1

## DNA repair Rad51/transcription factor NusA, alpha-helical
Genes: DMC1, RAD51

## SMP-30/Gluconolactonase/LRE-like region
Genes: RGN

## Rabaptin, GTPase-Rab5 binding domain
Genes: KLC1, KLC2, KLC3, KLC4, RABEP1, RABEP2

## Integrator complex subunit 2, metazoa
Genes: INTS2

## Ribosomal protein S17e, conserved site
Genes: RPS17

## Lysozyme-like protein 3
Genes: SPACA3

## S-adenosylmethionine synthetase superfamily
Genes: MAT1A, MAT2A

## Casein, alpha/beta
Genes: CSN1S1, CSN2

